microRNA set: response to transforming growth factor beta
Species: Homo sapiens
Database: miEAA, miRPathDB GO Biological process mature

microRNAs (52):
hsa-miR-27b-3p, hsa-miR-182-5p, hsa-miR-33b-5p, hsa-miR-124-3p, hsa-miR-491-5p, hsa-miR-30a-3p, hsa-miR-133a-5p, hsa-miR-4799-5p, hsa-miR-155-5p, hsa-miR-429, hsa-miR-6814-3p, hsa-miR-199a-5p, hsa-miR-21-5p, hsa-miR-101-3p, hsa-miR-125a-5p, hsa-miR-27a-3p, hsa-miR-29a-3p, hsa-miR-128-3p, hsa-miR-138-5p, hsa-miR-29c-3p, hsa-miR-16-5p, hsa-miR-146a-5p, hsa-miR-202-3p, hsa-miR-145-5p, hsa-miR-6872-5p,
hsa-miR-130b-3p, hsa-miR-126-3p, hsa-miR-135a-5p, hsa-miR-9-5p, hsa-miR-543, hsa-miR-205-5p, hsa-miR-200c-3p, hsa-let-7c-5p, hsa-miR-144-5p, hsa-miR-128-2-5p, hsa-miR-15a-5p, hsa-miR-34a-5p, hsa-miR-140-5p, hsa-miR-200b-3p, hsa-miR-574-3p, hsa-miR-144-3p, hsa-miR-29b-1-5p, hsa-miR-624-3p, hsa-miR-203a-3p, hsa-miR-181a-5p, hsa-miR-221-3p, hsa-miR-629-5p, hsa-miR-29b-3p, hsa-miR-128-1-5p, hsa-miR-130a-3p,
hsa-miR-5003-5p, hsa-miR-34b-5p
